GO term: response to sucrose
Species: Rattus norvegicus
Database: Gene Ontology annotations
Description: Any process that results in a change in state or activity of a cell or an organism (in terms of movement, secretion, enzyme production, gene expression, etc.) as a result of a sucrose stimulus.
Identifier: GO:0009744
Synonyms: response to sucrose stimulus
Parent terms: is a response to disaccharide
Child terms with annotated genes: cellular response to sucrose stimulus (1)
Aspect: biological process
Evidence codes: IDA direct assay; IEP expression pattern

Genes annotated directly (12):
- Pnpla3 (patatin like domain 3, 1-acylglycerol-3-phosphate O-acyltransferase): involved in, IEP PMID:12565853
- Oxt (oxytocin/neurophysin I prepropeptide): involved in, IEP PMID:19022308
- Slc6a1 (solute carrier family 6 member 1): involved in, IEP PMID:15778221
- Acsl5 (acyl-CoA synthetase long-chain family member 5): involved in, IEP PMID:9722683
- Ercc1 (ERCC excision repair 1, endonuclease non-catalytic subunit): involved in, IEP PMID:15145517
- Gfpt1 (glutamine fructose-6-phosphate transaminase 1): involved in, IEP PMID:16555472
- Khk (ketohexokinase): involved in, IDA PMID:6147160
- Si (sucrase-isomaltase): involved in, IEP PMID:2400788; IEP PMID:8890076
- Gria1 (glutamate ionotropic receptor AMPA type subunit 1): involved in, IDA PMID:21425350
- Lct (lactase): involved in, IEP PMID:17190105
- Fads1 (fatty acid desaturase 1): involved in, IEP PMID:14506836
- Adipoq (adiponectin, C1Q and collagen domain containing): involved in, IEP PMID:17213469

Further genes annotated to more specific terms (1):
- Calcrl (calcitonin receptor like receptor)
